KASUMI2_HAEMATOPOIETIC_AND_LYMPHOID_TISSUE
Homo sapiens, Harmonizome dataset CCLE Cell Line Proteomics

B-Lymphoblastic Leukemia/Lymphoma cell line (Cancer Cell Line Encyclopedia)

Link: https://depmap.org/portal/cell_line/KASUMI2_HAEMATOPOIETIC_AND_LYMPHOID_TISSUE
Set type: cell line
Association: gene-cell line associations by differential expression of genes across cell lines
Measurement: protein expression by mass spectrometry

Genes (367):
PFN2 DIMT1 NF2 MET NUDT8 OGDHL OSBPL3 JAK1 PREX1 VCAM1 NDUFC2 SETDB1 SLC1A3 MRPL34 SERINC1 COPG2 PSMD5 RECQL5 ATG2B THSD4 SUPV3L1 NISCH PLRG1 ACADS PLSCR1
KDM2A CFL2 VPS8 UTP23 TMEM68 PRPF38A TRAPPC5 SMCR8 GTPBP6 RRAS MND1 GET4 TPD52 IMPA2 PRPF8 UBLCP1 NEDD4 CHID1 DHRS7 DTD1 MROH1 ISG15 CAPRIN1 CCT8 SIRT7
MFGE8 RSPRY1 SPIRE1 CEP112 MCEE ATG9A WDR36 STK17A LSS MUC5B EOGT EGFR STN1 C6orf132 BOD1 NADK SIX5 RMC1 PUSL1 KCTD3 JAGN1 CLN6 TDRD7 ACAT1 PI4KA
TTC1 RTN4IP1 PLEKHA7 SEPTIN10 ANGEL2 C5orf15 DMXL2 RAB31 EPB41 COL5A2 SDCBP TAF6L MRPS9 SNX4 SCN11A ARHGAP35 FYTTD1 IGF2BP3 LANCL1 SDC1 UBA3 RPL17 KLC1 POFUT2 GPX8
P4HB MTFR2 PLP1 CCDC50 SEZ6L2 DDX59 MSI1 RUNX2 LIN28B LHPP TP63 PSPC1 GDPD1 UBE4A BOLA3 GNA11 GPS2 CA8 CHD8 DUSP23 WASF2 FLYWCH1 SETD1B ARAF ALG11
KRT3 PCBP3 TOR1AIP2 PCID2 MALSU1 TRA2A NCLN DDX60 SKIL ZFTRAF1 ITPR2 ICAM1 RPS6KA2 HARS2 PRKAR2A PGLS KRAS RAPH1 APBB2 MRPL20 FEZ2 PA2G4 HACD3 XPA FGFR1
IL17RA ORC3 PRKD2 VIRMA APOOL COLEC12 REXO2 NAB2 PALS1 CYFIP2 VPS13A RANBP2 GALK2 EED TAOK1 CENPP TFE3 SRC PDIA4 NCOR2 CAMK1 SPTLC1 MRPL48 RPL18A CHTOP
CCT7 TRAPPC2 SNRPF RALGAPB RAB6C EPHA5 DHX37 GTF2IRD1 FNBP4 EXOC5 SYNRG POLE MAN2B1 MTHFSD UQCC2 SMARCC2 RAD21 SELENOM CADM4 UBR1 FLNB KIAA0930 ZC3H7A COX6C KIDINS220
NOC2L C1QBP AKAP17A SPECC1 RHBDF2 ZNF687 RFC4 ECT2 TUT7 ZDHHC8 PGPEP1 SON TBC1D22A TPM2 WDR54 EZR INSL3 MYL6B RPP40 SMPD4 AK2 TASOR2 DDX1 EMG1 CDK13
FRRS1 GLCE L3MBTL2 GGCT AACS AKAP9 SAMD1 PIGT FKBP9 SSB TMUB2 PYGB BAIAP2L1 TUBA3C ATP12A EFR3A TANC1 S100A16 SCRN1 UNC93B1 ALB YTHDF1 CENPI OGFOD2 SLC29A2
HERC2 UTP15 SNRNP70 CAND1 RABEP1 C19orf33 RNF121 ARRDC1 CARD16 RRP15 NUDT21 MRPL30 JCAD CHM PAK2 SUGT1 NUDT5 CRABP2 ITPR3 BPNT1 ZFYVE1 MGAT2 ZNF408 TMED1 SAE1
DNAJC16 NEU1 CLTC TMEM33 RPL32 RCC1 CAST MYLK DDX55 NOTCH2 SNX9 PSMB8 HSP90B2P NFIC MSH3 ZNF512 PAXBP1 HSPA4L EEF1D E2F6 MPRIP C2CD5 APEX2 ARID3A ABCC10
SALL1 MCOLN1 RBM47 CNN2 OSTM1 RIOX2 PTRH2 POC5 NFXL1 EEA1 SHTN1 TRAPPC9 RNF145 FCHO2 UTP20 EIPR1 ZNF48 RPS18 TRAF3IP2 GSK3B H2BC11 CTSD DDX49 USP36 CSRP1
MED31 MEAK7 S100A6 SAP18 SPAST TJP1 PASK NOMO2 COA5 TMEM147 HOOK3 TMEM165 LLGL2 CAVIN1 INO80 MAP2K7 CEACAM6 ESPN PTRH1 STC2 GEMIN8 LMO7 LRRC42 ARFGEF3 VASN
HNRNPA2B1 GYS1 SLC19A1 EHMT1 HSP90B1 NAXD MCCC2 CAND2 DBN1 MPP3 LPGAT1 ATP6V1B2 IVD PTCD3 CHKB GLIPR1 CPA4
